positive regulation of neuromuscular junction development
Sus scrofa, Gene Ontology annotations

Any process that activates or increases the frequency, rate or extent of neuromuscular junction development.

Identifier: GO:1904398
Synonyms: positive regulation of neuromuscular junction organization; up regulation of neuromuscular junction development; up regulation of neuromuscular junction organization; up-regulation of neuromuscular junction development; up-regulation of neuromuscular junction organization; upregulation of neuromuscular junction development
Parent terms: is a positive regulation of cellular component organization; is a regulation of neuromuscular junction development
Regulates: positively regulates neuromuscular junction development
Aspect: biological process
Evidence codes: IEA electronic annotation

Genes annotated directly (1):
- DCTN1 (dynactin subunit 1): involved in, IEA
